# TFEB (transcription factor EB)

Organism: Homo sapiens
Source: ChEA3 tissue library, hematopoietic
Content: genes co-expressed with the factor in samples of this tissue

Co-expressed genes (300):
SPDYE9, SPDYE8, SPDYE11, SOD1P1, CRIPTOP1, AC092718.1, SRIP1, PGBD4P5, UGT1A2P, RP11-432M8.13, RP11-15H7.2, RP11-693I21.1, RP11-448N3.1, IFNNP, DHRS7C, DEFB118, PRSS56, PPP1R2P1, KRTAP10-8, RP11-273P3.1, HMGB3P3, DDX53, CACNG1, OR4N4, RP11-168P6.2,
ALG1L14P, AC171558.1, TTC39DP, HNRNPRP1, DSTNP4, Z98941.1, GMCL1P2, ELL2P2, ENPP7, MTND4P33, MTMR11, RP11-505K9.3, RP11-463M14.1, PPP1R2P2, KRT89P, MAN1A2P1, CICP3, SLC6A7, ARL2BPP6, AC106901.1, OR2T34, SPDYE12, MTND3P12, GOSR1, KRTAP10-4,
ACSM2A, OR7E116P, RP11-496D1.2, SUPT20HL2, AP005242.1, RP11-155G15.3, CGB8, IGLVIV-65, ANKRD20A19P, IKZF3, ZC3H12D, MRPS33, RP11-541E12.1, NTF4, GUCA1A, LILRB5, CFAP92, HYAL4, HNRNPA1P31, TLR7, GCNT1P1, SLIRP-OT1, TMEM134, SEPTIN4, RP11-62G11.1,
DAPK2, TMEM192, IGLVV-58, LRRC2, RP4-673D20.4, RP11-568K15.1, RP11-44F14.1, RP11-331G2.6, WFDC1, AGMAT, CYP3A5, SLC35E3, SPPL2C, CTD-2554C21.2, CHST12, S1PR3, CYB561A3, RP11-758I14.2, ZNF716, TMEM179, CTRB2, RDH16, RP11-152C15.1, IGLV11-55, RP11-63E16.1,
ZNF283, PCDHGA6, RIMS2, AC005086.3, SPIRE2, TCHHL1, DHFR2, SAG, HLA-DQA1, ASPA, TSPAN19, KRT85, GEMIN6, RP11-158O16.1, NDNF, IGHVII-28-2, SLC12A9, RP11-333E13.4, HNF4G, BRI3, MAPK13, EXD1, RSKR, C2orf80, TRAF2,
AKIRIN1P1, EFCAB3, SPDYE15, SH3BP5, ZNF519, HVCN1, MID1, RAB11FIP4, RP11-61D1.3, HAMP, PTPN3, NLRP2, H2BC16P, NANOGP2, IL17REL, CREG2, NICN1, PTPA, FCRL3, CEACAM19, MRNIP, CYP3A4, RPS27P1, KIAA2012, SBK1,
RBM22P2, GPR157, TMEM52B, SYTL2, KIR3DX1, RP11-286N22.8, SNCAIP, RBP1, ZBTB8B, RPH3A, CTC-479C5.12, FGF13, SLC38A6, C5AR2, CHST6, RP11-111M22.2, DSG3, MTND2P19, PHLDB1, KCNJ5, ERBB2, RP11-153I24.5, RP5-1000K24.2, LST1, DACT3,
KCNH6, SBSPON, OR7G3, LIMK1, POTEI, CP, FAM228B, GDA, UVRAG, NOS1, HINFP, SIGLEC11, RHBG, AL645728.1, CCDC90B, AC004824.1, AC004824.2, SSTR2, SMIM14, CIROZ, CPM, DRAXIN, AC012454.4, RP11-551L14.4, SLC24A4,
NENFP1, MAN1C1, KCNK3, BEST1, GDF6, LILRB1, TLCD2, FAM221A, SLC9A7P1, GNPTG, SHCBP1L, MAST1, LIPG, CACNA1A, MGAT4C, CFAP221, AP002962.1, DRC8, CFAP107, TOGARAM2, EML1, STAT6, IGHVII-30-43, PCDHGA5, CAMK2A,
CYSRT1, TCP11, CBX1P3, GCNT3, PLEKHH2, LRRC37A5P, ARL5C, POU2AF1, USHBP1, SATB2, SPIB, GSDMA, SFI1, CLRN1, CYP27C1, RIPOR2, MEFV, SIGLEC15, ZNF674, ANKK1, SLC16A10, NECAP1P1, DLEC1, WTIP, TRIM16L,
RILPL1, SYCP3, ADAMTS4, MPLKIP, CFAP251, MIOX, ZNF99, SPPL2A, TUBGCP2, RP11-606M12.1, AMN1, ADAMTS16, PKD1L2, TSPAN10, PRAMEF14, TLR10, TSLIG3C, INKA2, ARSL, NKPD1, MVP, GLDCP1, COPS7B, OPA3, TMEM266,
VN1R11P, WFIKKN2, C19orf25, GRM6, MDS2, SNRPGP16, ZNF382, CRLF3, RABEP2, EVI5, FLCN, HUNK, CNR2, INHBE, FBLIM1, LRMDA, MYCBPAP, RERG, HTR3D, AC008914.1, NR1I3, ATM, HDIP1, CEACAM22P, POTEM
